Organism: Caenorhabditis elegans
Source: WormEnrichr library GO Biological Process AutoRIF
Set type: genes linked to the term through PubMed papers that mention both

Genes (15):
- cnx-1 (Calnexin)
- unc-5 (Netrin receptor unc-5)
- aman-1 (Alpha-mannosidase)
- mans-2 (Mannosyl-oligosaccharide 1,2-alpha-mannosidase mans-2)
- alfa-1 (ALS/FTD Associated gene homolog)
- mans-3 (alpha-1,2-Mannosidase)
- hex-4 (beta-N-acetylhexosaminidase)
- mig-21 (Abnormal cell migration protein 21)
- crt-1 (Calreticulin)
- mans-1 (alpha-1,2-Mannosidase)
- mogs-1 (Mannosyl-oligosaccharide glucosidase)
- aman-3 (Alpha-mannosidase)
- dpy-19 (C-mannosyltransferase dpy-19)
- mans-4 (alpha-1,2-Mannosidase)
- aman-2 (Alpha-mannosidase)

Set: N-glycan processing (GO:0006491)
